# Mural cells, Striatal

Organism: Mus musculus
Source: singleCellBase
Tissue: Striatal

Markers, PMID 32681824 (1):
Pdgfrb

Papers: Cell Type-Specific Transcriptomics Reveals that Mutant Huntingtin Leads to Mitochondrial RNA Release and Neuronal Innate Immune Activation
